Organism: Homo sapiens
Source: ChEA3 tissue library, muscle
Content: genes co-expressed with the factor in samples of this tissue

Co-expressed genes (299):
RPE65, GARIN1B, TRAV8-1, TLR7, KRT9, IL20, GJA8, RNF39, RP5-837M10.1, NXPE2, THEM7P, RTL3, ITGA5, RP11-166N6.1, CA7, GOLGA8EP, ACTA2, ADAM19, SLC46A2, RP1-34B20.4, PANX3, BSX, CCL3, CNOT6LP1, ARSH,
OPTC, GPR42, TIFAB, GIPC3, EGR4, CDH16, ACOX3, RP11-550F7.1, ZFHX2, CABYR, FBLIM1, JAKMIP1, TRAV5, MMP12, ITGB3, KCTD20, UGT2A2, LGMN, FFAR3, AMY1C, TBX22, P2RX1, IQCJ-SCHIP1, PTPRJ, MYOCD,
FBXL22, CTD-2008P7.6, ACTG2, DLG3, TUFT1, VWA3B, P3H2, NPTN, BTN2A1, GLRA4, RP11-57B24.1, LMNTD1, RP11-336N8.4, ITGA1, RP11-451O18.1, HPX, CSRP1, GOLGA8DP, KCTD10, COL4A2, SERPINH1, IL19, ZSWIM4, VCL, CNGA3,
SPINT1, COL4A1, FAM117A, SUSD1, TGFB1I1, GKN2, ADAMTS12, MYL9, ACTN1, ITGAV, OR10G4, RP13-128O4.3, TAGLN, DEGS1, MPP2, SPOCD1, ILK, KCTD17, ASIC1, AL590762.7, CCN2, CARD11, MYADM, KCTD15, NECTIN2,
FERMT2, PPIC, ADGRG5, VASP, NT5DC2, MYO9B, SLC17A2, CHSY3, MARK2P9, XXYLT1, LIMS2, CCN1, USB1, IMPDH1P10, KLHL42, PACS1, SPINDOC, TMEM87B, STK38L, PCYOX1L, PCDHA2, NME4, ENTHD1, TES, BRSK1,
TMEM132A, CD276, OCRL, SSTR3, CNN1, SGPL1, P3H4, VANGL2, KCNG1, ITM2C, BCRP3, CNTNAP1, PTPRF, TSPAN2, TEAD3, NRBP2, CTPS1, CDH2, CCL4, DNAJC6, TSPAN13, TOP6BL, GLI2, DPYSL3, ECE1,
MATN3, PLEKHG2, OR52K3P, GLB1, SNX30, APLP1, NRSN2, PRR5L, TM6SF2, SEZ6L2, RAB27A, RBPMS, TRPC4, KLF7, MBD1, MYLK, FKBP14, DSTN, MEIS3, AGRN, SNAP25, PLOD1, RP11-359P18.1, ARHGAP1, PDK3,
RTL5, FKBP10, POFUT2, LCN1, STXBP2, PDIA5, GP5, LYZL2, TAC3, RAB31, NEFH, NECAB2, SEPTIN8, PEDS1, TAP1, PXDN, ADM2, GKN1, INTS6L, POGLUT2, TRAV2, FAM171A1, PRKCG, EPPK1, RAG1,
ACOT12, MTCH1, GABBR1, ZNF469, CMIP, GPR161, FERMT1, ARF3, CMTM4, CAMK1G, SPHK1, LIPG, ENAH, CKAP4, ELK2BP, EBI3, SRP68P1, SLC31A1, UBP1, C20orf96, CNN2, PRKACB, GPR143, PYCR1, PDIA3,
TTYH3, RAI14, YWHAH, TUSC3, PLXNA3, TDG, CRY1, MICAL2, P3H1, SARM1, WASF1, KPNA7, SLC2A9, CDK20, SMURF1, GLIPR2, GCH1, YWHAZ, WNK4, IER3, PLOD3, AGER, PCSK7, FGFBP3, GRIA3,
B3GNT2, ATP2C1, NID2, MMP23B, SYNGAP1, NCS1, TRAF3, DZIP1L, CTXN1, CABYRP1, AQP10, TGFB2, UBE2J1, LAMC2, INA, TRAC, PAWR, TRAF5, GPR107, LTBP1, PACSIN2, ADGRG6, SEPTIN6, CSRP2, SLC35A2,
AC073135.4, VSIG10L, RPN2, AL034550.1, YKT6, BMP1, CRISPLD1, GPR183, ARFGAP1, XYLT1, ENTPD4, RNASEH1P1, NAT14, APBA2, TACSTD2, ZNF275, GLYATL1P1, RUSF1, LGI2, GALNT10, CTSV, SHB, FLNB, LUZP1

Transcription factor: NPAS4 (neuronal PAS domain protein 4)
